# NCI-H1092

Organism: Homo sapiens
Source: Harmonizome dataset COSMIC Cell Line Gene CNV Profiles
Set type: cell line
Association: gene-cell line associations by copy number variation of gene across cell lines
Measurement: copy number variation by microarray

disease: carcinoma; classic small cell lung cancer (lung primary) (Cell Line Ontology, CLO_0007980)

High copy number (8):
RLF, HPCAL4, PPIE, OXCT2, BMP8B, TRIT1, AMY2A, AMY1A

Low copy number (21):
- MIR4689 (microRNA 4689)
- MIR4417
- AJAP1 (adherens junctions associated protein 1)
- LOC284661
- NPHP4 (nephrocystin 4)
- CEP104 (centrosomal protein 104)
- C1orf174 (chromosome 1 open reading frame 174)
- SMIM1 (small integral membrane protein 1 (Vel blood group))
- DFFB (DNA fragmentation factor subunit beta)
- LRRC47 (leucine rich repeat containing 47)
- GFOD3P (Gfo/Idh/MocA-like oxidoreductase domain containing 3, pseudogene)
- CCDC27 (coiled-coil domain containing 27)
- TP73 (tumor protein p73)
- CDK11B (cyclin dependent kinase 11B)
- CDK11A (cyclin dependent kinase 11A)
- MMP23A (matrix metallopeptidase 23A (pseudogene))
- SLC35E2A (solute carrier family 35 member E2A (pseudogene))
- OR52N5 (olfactory receptor family 52 subfamily N member 5)
- OR52N1 (olfactory receptor family 52 subfamily N member 1)
- ALG1L2 (ALG1 chitobiosyldiphosphodolichol beta-mannosyltransferase like 2)
- BTNL3 (butyrophilin like 3)
